GO0006362 transcription elongation from rna polymerase i promoter
Homo sapiens, miEAA, miRWalk GO mature

microRNAs (32):
- hsa-miR-1-3p
- hsa-miR-30d-5p
- hsa-miR-33a-5p
- hsa-miR-26b-5p
- hsa-let-7b-5p
- hsa-miR-374a-3p
- hsa-miR-16-5p
- hsa-miR-30a-5p
- hsa-miR-186-5p
- hsa-miR-100-5p
- hsa-miR-10a-5p
- hsa-miR-192-5p
- hsa-miR-215-5p
- hsa-miR-484
- hsa-miR-124-3p
- hsa-miR-1301-3p
- hsa-miR-328-3p
- hsa-miR-99a-5p
- hsa-miR-15a-5p
- hsa-miR-365a-3p
- hsa-miR-615-3p
- hsa-miR-17-5p
- hsa-miR-1226-3p
- hsa-miR-423-3p
- hsa-miR-26a-5p
- hsa-miR-132-3p
- hsa-miR-122-5p
- hsa-miR-18a-3p
- hsa-miR-155-5p
- hsa-miR-98-5p
- hsa-miR-324-3p
- hsa-miR-760
